Organism: Homo sapiens
Source: CellMarker 2.0
Tissue: Spleen
Condition: normal

Marker genes (1):
- MPO (myeloperoxidase): experiment (PMID 10213270, 1978685)

Cell type: Neutrophil, Spleen
Cell Ontology: CL:0000775
Papers: CD 18 monoclonal antibody inhibits neutrophil diapedesis in the murine dermis induced by leukotriene B4 and 12(R)-hydroxyeicosatetraenoic acid. Eicosanoids 1990 (PMID 1978685) | Induction of iNOS in a rat model of acute colitis. Inflammation 1999 (PMID 10213270)
